Organism: Homo sapiens
Source: miEAA, miRTarBase mature

microRNAs (1):
- hsa-miR-335-5p

microRNA set: TTC23L
